# antigen processing and presentation of peptide antigen via MHC class I

Organism: Rattus norvegicus
Source: Gene Ontology annotations
Aspect: biological process
Evidence codes: ISO sequence orthology

The process in which an antigen-presenting cell expresses a peptide antigen on its cell surface in association with an MHC class I protein complex. Class I here refers to classical class I molecules.

Genes annotated directly (1):
- Erap1 (endoplasmic reticulum aminopeptidase 1): involved in, ISO

Shown not to apply (1):
- Abcb9 (ATP binding cassette subfamily B member 9): involved in, ISO

Further genes annotated to more specific terms (29):
Azgp1, B2m, Calr, Clec4a, Clec4a3, Fcer1g, Fcgr1a, Fcgr2a, H2-m10.6l, H60al, Ide, Ifi30, LOC120093164, LOC134481532, Mfsd6, Mpeg1, Pdia3, Raet1l, Raet1ll1, RT1-A, RT1-A2, RT1-CE16, RT1-M1-5, RT1-M2, RT1-M6-2,
Tap1, Tap2, Tapbp, Tapbpl

Identifier: GO:0002474
Synonyms: peptide antigen processing and presentation via MHC class I
Parent terms: is a antigen processing and presentation of peptide antigen
Child terms with annotated genes: peptide antigen assembly with MHC class I protein complex (6); antigen processing and presentation of endogenous peptide antigen via MHC class I (17); antigen processing and presentation of exogenous peptide antigen via MHC class I (11)
